Flnb
Mus musculus, miEAA, NPInter mature

microRNAs (12):
- mmu-miR-23a-3p
- mmu-miR-24-1-5p
- mmu-miR-718
- mmu-miR-23b-3p
- mmu-miR-466f-3p
- mmu-miR-145a-3p
- mmu-miR-101a-3p
- mmu-miR-145b
- mmu-miR-467f
- mmu-miR-154-3p
- mmu-miR-3470a
- mmu-miR-187-3p
